SLR24
Homo sapiens, Harmonizome dataset DepMap CRISPR Gene Dependency

cell line derived from kidney (Cancer Cell Line Encyclopedia)

Link: https://depmap.org/portal/cell_line/ACH-000272
Set type: cell line
Association: gene-cell line associations by sensitivity of cell line to gene knockdown
Measurement: relative cell proliferation

Genes (274):
ATP6V0A4 TNFSF10 PCDHGB4 OLFM3 CRB3 ZNF862 LRCH1 ZBTB38 TAB1 EVI5 OR4K5 UBE2D2 CD53 ZNF763 TEX9 ATG4C EPAS1 PGAP2 MAPK6 PIGQ CILK1 KCNH1 RASSF8 ABCD3 SSX7
DENND11 PKD2 SLC12A9 MAP2 OR6N2 GOLGB1 PRKCI ITPRIPL1 SLC66A1 INKA2 FCRL2 PARD3 VIL1 PAX8 ZNF559 SLC35A2 ASCL4 SIL1 OR1A1 SCHIP1 STT3B MYO3B ANKRD33B TRIO PLCH1
OR10A3 CMYA5 EPB41L5 SSR3 ALG6 TRIP11 GZF1 VIPAS39 CDV3 IMPDH1 OR8S1 PPHLN1 CDH2 PCDHA13 CYP2D6 TP53I13 SLC10A7 AMPD1 CSMD2 CARD10 OSBPL6 PDXDC1 SPTLC2 CALCR MTHFD2
CSNK1A1L SNX19 GNB2 PARD6B CASR PIK3R2 DPM1 PLPP3 KBTBD12 RAB14 OR11H4 VAV2 LPIN3 TMEM165 ZNF611 KLF6 SOHLH1 LRRC7 KLF7 TAS2R4 TACR1 SLC24A4 UNC45B IFT80 ROBO2
MDM4 TRPM1 DPPA5 EPB41L4A CRK SSH3 SUN5 SEZ6L HNF1B AASDH ZNF813 B3GNT2 IFNA17 PIGU C15orf62 KLHL18 NPVF XAGE2 LCE2D SPAG17 COL17A1 APOBEC3A ZNF737 OR5K3 SYNRG
SFR1 PPCS PCSK7 KRT10 EGFL7 SMIM14 METAP1D TULP3 HSD3B1 RAB3GAP1 CTAGE1 ZFYVE9 SLCO1C1 OR52B2 UBL4B ERBB3 IL7R PLG S100A11 SWI5 SPRING1 NRBF2 LOXL3 PCDHGB2 ARL8A
CYB5R2 LDLRAD1 RBM15 CSNK1D GRIA1 PCDHA9 DRC7 DYNLRB2 PDZK1 LIN7C SSR2 HFM1 ALG8 TRAPPC2L FAHD2A MPI ITPRID1 MARCHF8 SLC26A2 PGAP4 GBP5 MTA2 KLHL3 ABCA8 FMNL2
DPM2 CLN3 BPIFA3 UGP2 TRAPPC13 C19orf25 TCP11 MORC4 SORT1 PPCDC OR4D9 PAK5 NAV1 PLPPR4 MUSK NGF GMPPA MYL12A SLC44A3 RBM18 TBC1D10A PROM1 NMNAT3 NFAT5 RBM15B
OR6N1 ZNF284 PIM1 SOCS5 VPS39 SLC1A5 CLEC2L KYAT3 SLC38A1 MAN1A2 PIGT TMEM62 SLC6A8 GOLT1A SAP30L SGSM1 COG5 FAM135A LEO1 KRTAP29-1 FAHD2B GOSR1 KRT85 SLFN5 ZNF382
GABRQ COG6 SLC13A3 PRKAR1A ODR4 DPEP3 OR9A2 EMC2 NCR3 FBN3 CCL14 LAMTOR1 AXDND1 LMAN2 MSRA AGAP9 UAP1 RNF123 SLC7A5 RAB3GAP2 TOX2 WASHC5 SFMBT2 TMEM213 CFAP92
PALS1 CCNB1IP1 PRMT7 RNF25 TEX29 OR5H14 RETSAT COG7 CAPZA1 SREBF1 TMEM176B CABP5 OSBP2 ARNT MID1IP1 NCOA5 DPM3 RNASE9 METTL2B ZNF28 RAB18 PKN2 OR4A5 VWCE
